# squamous cell carcinoma

Organism: Mus musculus
Source: Rat Genome Database disease ontology annotations
Further genes annotated only to more specific terms: 3436
Evidence codes: EXP inferred from experiment; IAGP association of genotype and phenotype; IMP mutant phenotype; ISO sequence orthology

A carcinoma that derives from squamous epithelial cells.

Genes annotated directly (174):
- Adam19: ISO from ClinVar PMID:27993330
- Adamtsl3: ISO from ClinVar PMID:27993330
- Afap1l2: ISO from CTD PMID:29059373
- Akt1: ISO from CTD PMID:21351258; ISO from ClinVar PMID:27993330
- Anxa1: ISO from CTD PMID:15274141; ISO PMID:8919037
- Anxa2: ISO from CTD PMID:15274141
- Anxa5: ISO from CTD PMID:15274141
- Apc: ISO from ClinVar PMID:27993330
- Aqp3: ISO from CTD PMID:21401805
- Areg: ISO from CTD PMID:11237771
- Atm: ISO from CTD PMID:25125259
- Bcl2: disease progression, ISO PMID:16309543
- Birc5: ISO from CTD PMID:26432044
- Cav1: IMP PMID:23267770
- Ccl2: ISO from CTD PMID:25199511
- Ccnd1 (cyclin D1): ISO from CTD PMID:26432044 | susceptibility, ISO PMID:18548202
- Cd163: ISO from ClinVar PMID:27993330
- Cdh1: ISO from CTD PMID:17520682
- Cdkn1a: ISO PMID:11028856 | disease progression, ISO PMID:9655223
- Cdkn2a: IAGP PMID:15057871; ISO from CTD PMID:25125259
- Cdkn2b: ISO PMID:18564286
- Cebpa: ISO from CTD PMID:17510391
- Cfh: ISO PMID:23938460
- Chek2 (checkpoint kinase 2): ISO from ClinVar PMID:16794575
- Chrna3: ISO from ClinVar PMID:27993330
- Cldn1 (claudin 1): ISO from CTD PMID:33665778
- Clu: severity, IMP PMID:15126350
- Col7a1: ISO from ClinVar PMID:25741868
- Crebbp: ISO from CTD PMID:27158780
- Cryab: ISO from CTD PMID:15274141
- Csnk2a1: ISO from CTD PMID:18572023
- Csnk2a2: ISO from CTD PMID:18572023
- Csnk2b: ISO from CTD PMID:18572023
- Ctla4: susceptibility, ISO PMID:19622768
- Cttn: ISO from CTD PMID:27148699
- Cxcl15: ISO from CTD PMID:15956251
- Cyp1a2: ISO from CTD PMID:22072123
- Cyp1b1: ISO from CTD PMID:22114726
- Dspp: ISO from CTD PMID:21103065
- Dusp1: ISO PMID:23892499
- Egfr: ISO from CTD PMID:12942316; ISO from ClinVar PMID:27993330
- Egr1 (early growth response 1): ISO PMID:11948124; ISO from ClinVar PMID:27993330
- Eno1: ISO from CTD PMID:15274141
- Ep300: ISO from CTD PMID:27158780
- Ercc2: ISO from CTD PMID:17687452
- Ercc6: severity, IMP PMID:9150142
- Fam13a: ISO from ClinVar PMID:27993330
- Fas: ISO from ClinVar
- Fgf7: ISO PMID:17306351
- Fgfr1: ISO from CTD PMID:22286583
- Fgfr2: ISO PMID:17306351
- Fhit: ISO PMID:17467893
- Flt1: ISO from ClinVar PMID:27993330
- Foxa1: ISO from CTD PMID:32717239
- Foxp2: ISO from ClinVar PMID:27993330
- Gapdh: ISO from CTD PMID:15274141
- Gm13377: ISO from CTD PMID:17599052
- Gpx1: ISO from CTD PMID:15557674
- Grep1: ISO from CTD PMID:34652879
- Gstm1: ISO from CTD PMID:22072123
- Gstp1: ISO PMID:11511301
- Hcar2: ISO from CTD PMID:21655214
- Hdac1: ISO from CTD PMID:21527555
- Hdac2: ISO from CTD PMID:21527555
- Hgf: ISO from CTD PMID:21273587
- Hras: ISO from CTD PMID:24224046; ISO PMID:8453633
- Hspa8: ISO from CTD PMID:15274141
- Hspb1: ISO from CTD PMID:15274141
- Htr4: ISO from ClinVar PMID:27993330
- Ifna2: ISO from CTD PMID:17172406
- Il2 (interleukin 2): treatment, ISO PMID:11023201
- Il6: ISO from CTD PMID:26372664
- Ing1: ISO PMID:10866301
- Inpp5a: ISO from CTD PMID:25759212
- Irak1: disease progression, ISO PMID:24302991
- Itga5: ISO from CTD PMID:21401805
- Itgb1: ISO from CTD PMID:21401805
- Ivl: ISO from CTD PMID:18572023
- Kdr: IMP PMID:16251423
- Kitl: ISO from OMIA PMID:1399782
- Klf5: ISO from CTD PMID:27158780
- Kmt2c: severity, ISO PMID:25303977
- Knstrn: ISO from CTD PMID:25194279
- Kras: ISO from CTD PMID:19435901
- Krt1: ISO from CTD PMID:18572023
- Krt10: ISO from CTD PMID:18572023
- Krt14 (keratin 14): ISO from CTD PMID:16543248
- Krt6b: ISO from CTD PMID:15274141
- Lgals7: ISO from CTD PMID:15274141
- Lgr6: ISO from CTD PMID:28945253
- Loricrin: ISO from CTD PMID:18572023
- Lta4h: ISO PMID:17985342
- Lzts1: ISO PMID:10097140
- Mal: ISO from CTD PMID:19445022
- Manf: susceptibility, ISO PMID:8971156
- Mapk1: ISO from CTD PMID:21401805
- Mapk3: ISO from CTD PMID:21401805
- Met (met proto-oncogene, receptor tyrosine kinase): ISO from CTD PMID:22948846
- Mir205: ISO from CTD PMID:21563230
- Mlh1: ISO from ClinVar PMID:27993330
- Mmp2: ISO PMID:21624249
- Mmp9: IMP PMID:11081634; ISO PMID:18254958; ISO from CTD PMID:18572023; 2 more
- Mrpl13: ISO from CTD PMID:15274141
- Ms4a1: ISO from CTD PMID:22514692
- Mt1: EXP from CTD PMID:16543248
- Mthfr: susceptibility, ISO PMID:17627246
- Muc5ac: ISO from ClinVar PMID:27993330
- Myc: ISO from CTD PMID:26432044
- Ncoa3: ISO from CTD PMID:20852035
- Nfe2l2: ISO from CTD PMID:18572023
- Nlrp3: ISO from ClinVar PMID:27993330
- Nme1 (NME/NM23 nucleoside diphosphate kinase 1): severity, ISO PMID:8978595
- Notch1: ISO from CTD PMID:27923803
- Notch2: ISO from CTD PMID:27923803
- Notch3: ISO from CTD PMID:27923803
- Notch4: ISO from CTD PMID:27923803
- Oca2: susceptibility, ISO PMID:24617981
- Ogg1: IMP PMID:16024598
- Pgam1: ISO from CTD PMID:15274141
- Pik3ca: ISO from CTD PMID:24224046
- Pkd1 (polycystin 1, transient receptor potential channel interacting): ISO from ClinVar PMID:25741868
- Plau: severity, ISO PMID:12866027
- Ppia: ISO from CTD PMID:15274141
- Prkdc: ISO from CTD PMID:25125259
- Ptger1: ISO from CTD PMID:21739481
- Ptgs2: ISO from CTD PMID:16543248
- Ptk2: ISO from CTD PMID:21401805
- Ptpn11: ISO from CTD PMID:26432044
- Pycard: ISO from CTD PMID:16778195
- Rack1 (receptor for activated C kinase 1): ISO from CTD PMID:15274141
- Rad52: ISO from CTD PMID:26013599
- Rarb: ISO from CTD PMID:17549354
- Rasa1: ISO from CTD PMID:27158780
- Rb1: ISO from ClinVar PMID:27993330
- Rin3 (Ras and Rab interactor 3): ISO from ClinVar PMID:27993330
- Ripk1 (receptor (TNFRSF)-interacting serine-threonine kinase 1): ISO PMID:19778795
- Rnf168: ISO from CTD PMID:34873829
- Rnf6: ISO PMID:12154016
- Ros1: ISO from ClinVar PMID:27993330
- Rpe65: ISO PMID:16181461
- Sem1 (SEM1, 26S proteasome complex subunit): ISO from CTD PMID:18922899
- Serpinb3d: ISO from CTD PMID:15274141
- Sfn: ISO from CTD PMID:15274141
- Sirt3: ISO from CTD PMID:21472714
- Slc45a2: ISO from CTD PMID:19578363
- Smurf2: ISO PMID:17726579
- Sod2: ISO from CTD PMID:12543247
- Sox2: ISO from CTD PMID:19801978; ISO PMID:23518916
- Sprr1a: ISO from CTD PMID:8617999
- Stat3: ISO from CTD PMID:17566705 | disease progression, ISO PMID:16043897
- Stk11: ISO from CTD PMID:17676035; ISO from ClinVar PMID:27993330
- Terc: ISO from CTD PMID:16051514
- Terf1: IMP PMID:19679647
- Tgfb1: ISO from CTD PMID:20852150
- Tiam1: ISO from CTD PMID:27862620
- Tlr4: ISO from ClinVar PMID:27993330
- Tlr9: ISO PMID:17440926
- Tnfrsf1a: IMP PMID:15044707
- Tpi1 (triosephosphate isomerase 1): ISO from CTD PMID:15274141
- Trp53: EXP from CTD PMID:16543248; IMP PMID:18059331; ISO from ClinVar PMID:11793474; 4 more
- Trp63: ISO from CTD PMID:21527555
- Tsc1: ISO from CTD PMID:18538015
- Tsc2: ISO from CTD PMID:18538015
- Tyms: ISO from CTD PMID:16280240
- Uba1: ISO from CTD PMID:19014429
- Uba7: ISO from CTD PMID:19014429
- Umps: ISO from CTD PMID:16757204
- Vdac2: ISO from CTD PMID:15274141
- Vdr: ISO PMID:16950800; ISO PMID:22213323
- Vegfa: ISO from CTD PMID:15956251
- Wwox: ISO PMID:11956080; ISO from CTD PMID:17575124
- Xpc: ISO from CTD PMID:27777383
- Xrcc5: ISO PMID:16497868
- Xrcc6: ISO PMID:16497868

Identifier: DOID:1749
Synonyms: epidermoid carcinoma; malignant squamous cell tumor; planocellular carcinoma; SCC; squamous carcinoma; squamous carcinomas
Parent terms: is a carcinoma; is a squamous cell neoplasm
Child terms with annotated genes: pharynx squamous cell carcinoma (4); oropharyngeal squamous cell carcinoma (1); pancreatic squamous cell carcinoma (1); conjunctival squamous cell carcinoma (1); malignant mesothelioma (142); vulva squamous cell carcinoma (4); laryngeal squamous cell carcinoma (26); skin squamous cell carcinoma (12); bladder squamous cell carcinoma (1); cervical squamous cell carcinoma (23); esophagus squamous cell carcinoma (191); lung squamous cell carcinoma (1754); adenosquamous carcinoma (4); head and neck squamous cell carcinoma (1948); basaloid squamous cell carcinoma (1); anal canal squamous cell carcinoma (2); maxillary sinus squamous cell carcinoma (1); Palmoplantar Hyperkeratosis with Squamous Cell Carcinoma of Skin and Sex Reversal (1); Bowen's Disease (6); Cancer, Alopecia, Pigment Dyscrasia, Onychodystrophy, and Keratoderma (1); Aerodigestive Tract Squamous Cell Carcinoma (264)
